# NPR1 (natriuretic peptide receptor 1)

Organism: Homo sapiens
Source: KEA3, mentha library
Content: binding partners from mentha

Interacting proteins (8):
ATF7IP, MYC, NCSTN, NPPA, NPPB, NPPC, PRKG1, PSEN1
